regulation of neuron differentiation (GO:0045664)
Homo sapiens, miEAA, GO Annotations indirect mature

microRNAs (408):
hsa-let-7a-2-3p, hsa-let-7c-3p, hsa-let-7e-5p, hsa-let-7g-3p, hsa-miR-1-3p, hsa-miR-1-5p, hsa-miR-103a-3p, hsa-miR-106a-5p, hsa-miR-106b-5p, hsa-miR-107, hsa-miR-10a-5p, hsa-miR-1179, hsa-miR-1207-5p, hsa-miR-1237-3p, hsa-miR-1238-3p, hsa-miR-124-3p, hsa-miR-1245b-3p, hsa-miR-1248, hsa-miR-1250-3p, hsa-miR-1251-3p, hsa-miR-125a-3p, hsa-miR-125a-5p, hsa-miR-125b-5p, hsa-miR-126-3p, hsa-miR-1264,
hsa-miR-1276, hsa-miR-1277-5p, hsa-miR-128-3p, hsa-miR-1289, hsa-miR-129-5p, hsa-miR-1301-3p, hsa-miR-1305, hsa-miR-132-3p, hsa-miR-132-5p, hsa-miR-1321, hsa-miR-133a-3p, hsa-miR-133b, hsa-miR-135a-5p, hsa-miR-138-2-3p, hsa-miR-138-5p, hsa-miR-141-3p, hsa-miR-142-3p, hsa-miR-142-5p, hsa-miR-144-5p, hsa-miR-145-5p, hsa-miR-1468-3p, hsa-miR-146a-3p, hsa-miR-146a-5p, hsa-miR-146b-5p, hsa-miR-147a,
hsa-miR-148a-3p, hsa-miR-148b-3p, hsa-miR-149-3p, hsa-miR-149-5p, hsa-miR-151a-5p, hsa-miR-153-3p, hsa-miR-153-5p, hsa-miR-155-5p, hsa-miR-15a-5p, hsa-miR-15b-5p, hsa-miR-16-2-3p, hsa-miR-16-5p, hsa-miR-17-5p, hsa-miR-181b-3p, hsa-miR-181b-5p, hsa-miR-182-5p, hsa-miR-185-5p, hsa-miR-186-3p, hsa-miR-186-5p, hsa-miR-1908-3p, hsa-miR-190a-3p, hsa-miR-192-3p, hsa-miR-192-5p, hsa-miR-193b-3p, hsa-miR-195-3p,
hsa-miR-195-5p, hsa-miR-196b-5p, hsa-miR-198, hsa-miR-199a-3p, hsa-miR-199b-3p, hsa-miR-19a-3p, hsa-miR-19b-3p, hsa-miR-200c-3p, hsa-miR-203a-3p, hsa-miR-204-5p, hsa-miR-205-3p, hsa-miR-205-5p, hsa-miR-206, hsa-miR-20a-3p, hsa-miR-20a-5p, hsa-miR-20b-5p, hsa-miR-21-5p, hsa-miR-210-3p, hsa-miR-211-3p, hsa-miR-211-5p, hsa-miR-2113, hsa-miR-2114-5p, hsa-miR-2117, hsa-miR-215-5p, hsa-miR-216a-3p,
hsa-miR-216b-5p, hsa-miR-217-5p, hsa-miR-219a-1-3p, hsa-miR-22-3p, hsa-miR-222-3p, hsa-miR-222-5p, hsa-miR-223-5p, hsa-miR-25-3p, hsa-miR-26b-5p, hsa-miR-27a-3p, hsa-miR-27b-3p, hsa-miR-297, hsa-miR-298, hsa-miR-29b-3p, hsa-miR-300, hsa-miR-301a-5p, hsa-miR-301b-5p, hsa-miR-30a-3p, hsa-miR-30a-5p, hsa-miR-30b-5p, hsa-miR-30d-3p, hsa-miR-30e-3p, hsa-miR-31-3p, hsa-miR-3129-5p, hsa-miR-3133,
hsa-miR-3156-3p, hsa-miR-3157-5p, hsa-miR-3158-3p, hsa-miR-3158-5p, hsa-miR-3163, hsa-miR-3174, hsa-miR-3184-5p, hsa-miR-3190-3p, hsa-miR-3195, hsa-miR-32-3p, hsa-miR-32-5p, hsa-miR-324-3p, hsa-miR-324-5p, hsa-miR-329-3p, hsa-miR-330-3p, hsa-miR-335-3p, hsa-miR-335-5p, hsa-miR-338-5p, hsa-miR-33a-3p, hsa-miR-33a-5p, hsa-miR-33b-5p, hsa-miR-340-5p, hsa-miR-345-3p, hsa-miR-34b-3p, hsa-miR-3606-3p,
hsa-miR-3613-3p, hsa-miR-3613-5p, hsa-miR-3617-5p, hsa-miR-362-3p, hsa-miR-362-5p, hsa-miR-3620-3p, hsa-miR-363-3p, hsa-miR-3648, hsa-miR-3657, hsa-miR-3667-3p, hsa-miR-367-3p, hsa-miR-3681-3p, hsa-miR-3688-3p, hsa-miR-375-3p, hsa-miR-376a-3p, hsa-miR-376b-3p, hsa-miR-377-3p, hsa-miR-378a-3p, hsa-miR-3921, hsa-miR-3934-5p, hsa-miR-3940-5p, hsa-miR-3941, hsa-miR-3942-3p, hsa-miR-3973, hsa-miR-410-3p,
hsa-miR-423-5p, hsa-miR-424-5p, hsa-miR-4267, hsa-miR-4270, hsa-miR-4273, hsa-miR-4279, hsa-miR-4301, hsa-miR-4310, hsa-miR-4311, hsa-miR-4319, hsa-miR-4325, hsa-miR-4418, hsa-miR-4422, hsa-miR-4441, hsa-miR-4446-3p, hsa-miR-4446-5p, hsa-miR-4449, hsa-miR-4455, hsa-miR-4464, hsa-miR-4470, hsa-miR-4482-3p, hsa-miR-4507, hsa-miR-4511, hsa-miR-4517, hsa-miR-4540,
hsa-miR-4653-5p, hsa-miR-466, hsa-miR-4662a-5p, hsa-miR-4665-3p, hsa-miR-4666b, hsa-miR-4668-3p, hsa-miR-4669, hsa-miR-4670-3p, hsa-miR-4672, hsa-miR-4677-5p, hsa-miR-4687-5p, hsa-miR-4690-3p, hsa-miR-4695-3p, hsa-miR-4698, hsa-miR-4699-3p, hsa-miR-4705, hsa-miR-4706, hsa-miR-4711-5p, hsa-miR-4719, hsa-miR-4728-5p, hsa-miR-4729, hsa-miR-4732-3p, hsa-miR-4739, hsa-miR-4748, hsa-miR-4749-5p,
hsa-miR-4752, hsa-miR-4753-5p, hsa-miR-4755-5p, hsa-miR-4756-5p, hsa-miR-4760-3p, hsa-miR-4761-3p, hsa-miR-4766-5p, hsa-miR-4789-3p, hsa-miR-4789-5p, hsa-miR-4802-5p, hsa-miR-485-3p, hsa-miR-486-3p, hsa-miR-487a-5p, hsa-miR-487b-5p, hsa-miR-493-5p, hsa-miR-495-3p, hsa-miR-497-5p, hsa-miR-5000-5p, hsa-miR-5006-3p, hsa-miR-500b-5p, hsa-miR-501-5p, hsa-miR-5010-3p, hsa-miR-5011-5p, hsa-miR-506-3p, hsa-miR-507,
hsa-miR-5087, hsa-miR-5088-5p, hsa-miR-509-3-5p, hsa-miR-509-5p, hsa-miR-5090, hsa-miR-5093, hsa-miR-5100, hsa-miR-511-3p, hsa-miR-511-5p, hsa-miR-513a-3p, hsa-miR-513a-5p, hsa-miR-513c-3p, hsa-miR-514a-3p, hsa-miR-514b-3p, hsa-miR-5197-5p, hsa-miR-519a-3p, hsa-miR-519b-3p, hsa-miR-519c-3p, hsa-miR-519d-3p, hsa-miR-520d-5p, hsa-miR-520g-3p, hsa-miR-520h, hsa-miR-524-5p, hsa-miR-526b-3p, hsa-miR-526b-5p,
hsa-miR-532-5p, hsa-miR-544a, hsa-miR-545-3p, hsa-miR-548aa, hsa-miR-548ac, hsa-miR-548ae-3p, hsa-miR-548ah-3p, hsa-miR-548aj-3p, hsa-miR-548aj-5p, hsa-miR-548am-3p, hsa-miR-548ap-3p, hsa-miR-548aq-3p, hsa-miR-548aw, hsa-miR-548az-5p, hsa-miR-548bb-3p, hsa-miR-548c-3p, hsa-miR-548d-3p, hsa-miR-548f-5p, hsa-miR-548g-5p, hsa-miR-548h-3p, hsa-miR-548j-3p, hsa-miR-548n, hsa-miR-548p, hsa-miR-548t-3p, hsa-miR-548t-5p,
hsa-miR-548v, hsa-miR-548x-3p, hsa-miR-548x-5p, hsa-miR-548z, hsa-miR-557, hsa-miR-5587-5p, hsa-miR-5588-3p, hsa-miR-5590-3p, hsa-miR-5591-3p, hsa-miR-567, hsa-miR-5681a, hsa-miR-5685, hsa-miR-5688, hsa-miR-5692a, hsa-miR-5696, hsa-miR-571, hsa-miR-574-5p, hsa-miR-579-3p, hsa-miR-580-5p, hsa-miR-581, hsa-miR-583, hsa-miR-584-3p, hsa-miR-584-5p, hsa-miR-586, hsa-miR-589-5p,
hsa-miR-598-3p, hsa-miR-603, hsa-miR-605-5p, hsa-miR-607, hsa-miR-6077, hsa-miR-613, hsa-miR-6134, hsa-miR-623, hsa-miR-629-5p, hsa-miR-630, hsa-miR-641, hsa-miR-642b-5p, hsa-miR-648, hsa-miR-6502-3p, hsa-miR-6507-5p, hsa-miR-656-3p, hsa-miR-659-3p, hsa-miR-660-5p, hsa-miR-664b-3p, hsa-miR-670-3p, hsa-miR-670-5p, hsa-miR-6715a-3p, hsa-miR-6728-3p, hsa-miR-6734-3p, hsa-miR-6739-3p,
hsa-miR-6740-3p, hsa-miR-6740-5p, hsa-miR-675-3p, hsa-miR-6754-5p, hsa-miR-676-5p, hsa-miR-6768-3p, hsa-miR-6768-5p, hsa-miR-6775-5p, hsa-miR-6777-5p, hsa-miR-6784-5p, hsa-miR-6785-5p, hsa-miR-6793-3p, hsa-miR-6805-5p, hsa-miR-6817-3p, hsa-miR-6818-5p, hsa-miR-6825-5p, hsa-miR-6826-5p, hsa-miR-6832-3p, hsa-miR-6833-5p, hsa-miR-6838-3p, hsa-miR-6838-5p, hsa-miR-6839-3p, hsa-miR-6865-3p, hsa-miR-6867-5p, hsa-miR-6868-3p,
hsa-miR-6873-3p, hsa-miR-6883-5p, hsa-miR-6889-5p, hsa-miR-6894-5p, hsa-miR-7-5p, hsa-miR-7110-3p, hsa-miR-7112-3p, hsa-miR-7153-5p, hsa-miR-7154-3p, hsa-miR-7156-5p, hsa-miR-7157-5p, hsa-miR-7159-3p, hsa-miR-764, hsa-miR-765, hsa-miR-766-5p, hsa-miR-770-5p, hsa-miR-7703, hsa-miR-7844-5p, hsa-miR-7854-3p, hsa-miR-7975, hsa-miR-8063, hsa-miR-8068, hsa-miR-8070, hsa-miR-8485, hsa-miR-885-3p,
hsa-miR-9-5p, hsa-miR-921, hsa-miR-92a-3p, hsa-miR-92b-3p, hsa-miR-93-5p, hsa-miR-936, hsa-miR-96-5p, hsa-miR-98-5p
